alimentary system physiology variant
Caenorhabditis elegans, WormEnrichr library Phenotype GeneRIF Predicted zscore

Set type: genes predicted for the term from their co-expression with genes already linked to it

Genes (200):
die-1, hil-3, R10E4.1, swsn-4, cnt-2, ceh-86, sms-2, lido-9, chdp-1, top-1, skr-20, elof-1, eya-1, sex-1, EEED8.15, ceh-16, cst-1, hpk-1, F33H2.3, F48E3.6, C40A11.4, C07D10.5, ZK484.3, C40A11.3, gldi-4,
hlh-2, F46H5.4, arrd-4, dpy-30, hmg-11, T26C12.3, swsn-7, selt-1.1, skr-21, cec-1, fbxc-40, F44F1.6, T23C6.4, hil-2, F48F7.6, cdc-14, pxd-1, ced-11, T09B4.5, F46E10.2, tsp-21, inx-3, mnp-1, C35E7.5, ceh-20,
sys-1, swsn-1, pkn-1, attf-2, ubc-3, rsp-4, dhhc-1, cks-1, tbx-2, irx-1, tsp-9, syx-3, R02D5.1, rabr-1, bet-2, clec-196, ZK930.6, mig-2, hrpa-1, atz-1, mig-13, copz-1, C39B5.2, lsy-22, hmg-1.1,
cdc-25.2, C40A11.6, sdn-1, T03F1.6, coh-1, cTel55X.1, ZK1053.4, hlh-14, inso-1, nra-3, pix-1, chd-7, T05H10.4, sto-1, fbxc-51, pqn-53, let-526, lnp-1, sel-12, lbp-1, dpy-27, igcm-3, pbrm-1, ebax-1, cdl-1,
C08F1.10, skr-19, lsy-2, his-24, C05D9.7, H28G03.2, mdt-18, unc-62, nsy-1, mec-8, cec-8, F53G2.1, lgg-1, puf-9, unc-84, swan-2, hmg-1.2, Y82E9BR.17, flcn-1, cyd-1, chd-3, clec-266, unc-130, arrd-1, C36B7.6,
bath-9, F33E2.5, R11G1.7, unc-37, elt-1, F22B5.10, Y17G9B.2, tam-1, F13C5.2, cfz-2, AH9.3, Y49F6C.2, F54D5.5, adr-1, lin-66, F52G3.1, ceh-27, atf-6, his-72, R04A9.7, T22B7.4, snr-1, pqn-21, ldb-1, K04B12.2,
C40A11.2, E02D9.1, gei-4, cdk-4, nrd-1, fox-1, let-418, cdt-1, cav-1, alg-2, Y49A10A.2, ntl-2.1, kal-1, arf-1, efl-3, zip-7, T05H4.11, F09C8.2, ztf-13, ztf-29, mag-1, rsp-2, lmp-1, dpy-22, T24B8.3,
inx-2, C03D6.9, Y69A2AR.28, hel-1, epg-7, C52B9.8, nhr-25, Y65A5A.1, rsp-6, let-19, cht-1, sam-4, F59C12.3, C08B11.9, dgn-1, baz-2, nova-1, F53B3.5, C16H3.3, gna-1, C06E1.1, K12H6.6, F20C5.6, lron-11, fbxb-88
